Organism: Homo sapiens
Source: Enrichr library Tissue Protein Expression from ProteomicsDB
Set type: proteins with high abundance in a cell line or tissue by mass spectrometry
Resource: https://www.proteomicsdb.org/

Genes (301):
TMEM116, OR2A12, ASIC4, SSH2, NFATC3, CD1B, SWSAP1, PRKCH, GAL3ST2, FAM181B, ITM2A, ERG, TMEM150C, CSRNP1, PTF1A, CDT1, LRRC27, SH2D1A, FAM182A, GTSF1, TRBC2, PAG1, ARHGAP39, RAPGEFL1, RBFA,
ZNF85, GAL3ST1, NRAP, B3GALT5, SEMA4A, LGR4, GAS7, NEIL3, CDK11A, GPATCH2, RBPJL, IL2RG, TMIGD2, P2RY8, GPSM3, CPA6, SLC9C2, XRCC3, TTC6, RAP1GAP2, EDEM1, RILPL2, SERTAD4, CD1E, ELOVL4,
TRAT1, KIAA0408, SNRPB, WHR1, FOXJ2, MFHAS1, IKZF1, TMEM175, CD5, ID3, ACTMAP, PGGHG, RBM23, SLC2A9, CLNK, RHOH, WDR90, MYBL2, GRAP, SKAP1, RASGRF1, ERC2, MIR22HG, SELPLG, GOLGA6L2,
C16orf54, CD2, CCDC197, BMP3, FAM110C, ACAP3, SLFN13, ADAM12, NECAB1, ADCY9, CACNA1E, FLT3, MAFB, ARHGAP19, SAXO6, CASP10, TAF5L, HMCN2, LAIR1, MND1, GIMAP6, TCF7, FLT4, KL, ARPP21,
SELL, MYB, TRAF4, DPF3, TRPC6, SAMSN1, HIVEP2, CCDC28A, JPH1, AEBP2, MXD3, TMEM67, LEF1, TERB2, TPGS2, CEP78, DNTT, SSBP4, MYOC, NLRP10, CCDC169, TRIM69, SH3TC1, LRGUK, LCA5L,
ARL4C, KLHL18, APOL3, DHX58, ADAMTS20, TTC34, MON1A, TRPM2, ACOT12, CD3D, HMX1, B4GALNT3, ATP1A3, RFXANK, CFAP418, PRODH2, SCN5A, ADGRA2, LUZP2, LRRC45, GIMAP2, OR5AC1, KBTBD8, CINP, ATCAY,
NPHS1, ACSM1, SCAI, RAB37, FRMPD3, GNA15, PEX5L, TGM6, MAP4K1, ASTE1, BCLAF3, FGFRL1, KPTN, RFXAP, GTSE1, PSD4, ZNF343, FAM76A, ERVK-5, FEZF2, INTU, PKIA, GLCCI1, DENND2D, GABPB2,
CD84, CEP85L, TBC1D10C, EGFL6, ATP2B2, MOGAT2, ZNF277, MCTP1, SKA2, ATAD3C, DNAL4, B4GALT2, RASL10A, SLC17A5, IKZF2, SIT1, CD3G, DRC11, ASIC5, HENMT1, THAP5, KLHL31, CXCR4, ARHGAP9, CDCA4,
FLI1, MAST3, RNF138, FAM120AOS, CD7, CCND3, GMNN, SFT2D1, NIBAN3, FBXL15, SPATA31G1, GTF3C6, SHC4, LIN52, UBASH3A, DCAF12, ZFAND3, LRRC2, FBXL13, ITK, PTPRQ, USP37, TAL1, CUEDC2, C4orf46,
DAGLA, VPREB1, OR4K13, E2F2, ANKRD10, NDN, STAB2, CDKN2D, SBNO2, KLHL1, C15orf61, RAD54L, SLC35E3, CCDC28B, DNAJB14, USF2, PCBP3, CAMKMT, RAPGEF5, TMEM131L, IL12B, KCNS1, CDCA3, CMKLR2, GK5,
TOX, ANKRD20A8P, MIS18A, BIRC7, GYPC, CEP76, KIR3DL2, BBLN, RASGRP2, TENT5B, LRIG2, SLC25A2, IRF2, MAGEE2, VWA7, DENND1C, RASSF5, MTMR10, CASQ1, STRC, NINJ2, ZNF333, NKX2-5, STMN3, C12orf56,
FBXO4, NPHP1, FASTK, FADS6, TUBD1, LRFN3, TEX13B, SSBP2, RGS22, SATB1, RCAN1, RNASEH1, BCL7A, CD247, IDO2, YDJC, MAMSTR, C9orf50, JRKL, NWD1, DCHS2, SRRD, ADRB3, TTBK1, SIVA1,
CD1C

Set: CCRF-CEM cell
